Organism: Homo sapiens
Source: GenCC gene-disease validity submissions

Genes (1):
- SLC19A3 (solute carrier family 19 member 3): supportive (autosomal recessive, Orphanet) PMID:19387023

Disease: thiamine-responsive encephalopathy
Identifier: MONDO:0016050
